# secretin receptor activity

Organism: Canis lupus familiaris
Source: Gene Ontology annotations
Aspect: molecular function
Evidence codes: IBA biological aspect of ancestor; IEA electronic annotation

Combining with secretin to initiate a change in cell activity.

Genes annotated directly (1):
- SCTR (secretin receptor): enables, IBA; IEA

Identifier: GO:0015055
Parent terms: is a G protein-coupled receptor activity
